Organism: Homo sapiens
Source: Enrichr library Orphanet Augmented 2021
Set type: genes associated with a disease
Resource: http://www.orphadata.org/

Genes (100):
A1CF ABCG5 ABCG8 ACOT12 ADH4 ADH6 AFM AGXT AGXT2 AHSG AKR1C4 ALB ALDOB AMBP APCS APOA1 APOA2 APOA4 APOA5 APOB APOC3 APOH C3orf85 C3P1 C8A
C8B CCND2P1 CFHR2 CFHR5 CPB2 CPN1 CREB3L3 CRP CYP2C19 CYP2C9 CYP3A4 CYP3A7 ENPP7 F11 F13B F2 F9 FABP1 FGA FGB FGG FGL1 G6PC1 GC HAO1
HAO2 HNF4A HPR ITIH1 ITIH2 KNG1 MBL2 MOGAT2 MTND4P20 MTTP NAT8 NPC1L1 NR0B2 NR1H4 NR1I2 OIT3 OTC PAH PCK1 PLA2G12B PON1 PRAP1 PRODH2 SAA4 SERPINA11
SERPINA4 SERPINA7 SERPINC1 SLC17A1 SLC17A2 SLC17A4 SLC22A10 SLC22A7 SLC25A47 SLC28A1 SLC2A2 SLC39A5 SLC7A9 SMLR1 SULT2A1 TAT TM4SF5 TMEM82 UGT1A4 UGT2A3 UGT2B10 UGT2B27P UGT2B4 UGT2B7 UROC1

Gene list: Sitosterolemia ORPHA:2882
